GO term: (3R)-3-hydroxyacyl-CoA dehydrogenase (NAD+) activity
Species: Caenorhabditis elegans
Database: Gene Ontology annotations
Description: Catalysis of the reaction: a (3R)-3-hydroxyacyl-CoA + NAD+ = a 3-oxoacyl-CoA + NADH + H+.
Identifier: GO:0106386
Synonyms: (3R)-hydroxyacyl-CoA dehydrogenase (NAD) activity; (3R)-hydroxyacyl-CoA dehydrogenase (NAD+) activity
Parent terms: is a oxidoreductase activity, acting on the CH-OH group of donors, NAD or NADP as acceptor
Aspect: molecular function
Evidence codes: IBA biological aspect of ancestor

Genes annotated directly (1):
- maoc-1 (MaoC-like domain-containing protein): enables, IBA
